Organism: Xenopus tropicalis
Source: Gene Ontology annotations
Aspect: cellular component
Evidence codes: IBA biological aspect of ancestor

Genes annotated directly (3):
- flot2: part of, IBA
- flot1: part of, IBA
- LOC100490322 (flotillin-2): part of, IBA

GO term: flotillin complex
A protein complex that contains flotillin-1 and flotillin-2, and may contain associated proteins. Flotillins associate into membrane microdomains resembling caveolae.
Identifier: GO:0016600
Parent terms: is a plasma membrane protein complex; part of caveola
